# isolated microphthalmia 5

Organism: Rattus norvegicus
Source: Alliance of Genome Resources disease annotations
Evidence codes: IEA electronic annotation

An isolated microphthalmia characterized by autosomal recessive inheritance of posterior microphthalmia, hypermetropia, night blindness, decreased visual acuity, reduced macular reflex, scleral thickening, impared rod and cone responses on ERG, foveoschisis and in some patients retinal pigment epithelium atrophy, arteriolar attenuation, angle-closure glaucoma and optic disc drusen that has material basis in homozygous or compound heterozygous mutation in the MFRP gene on chromosome 11q23.

Associated genes (1):
- Mfrp (membrane frizzled-related protein): implicated via orthology, IEA based on MFRP (Hsa)

Identifier: DOID:0060837
Synonyms: MCOP5; microphthalmia-retinitis pigmentosa-foveoschisis-optic disc drusen syndrome; posterior microphthalmia with retinitis pigmentosa, foveoschisis and optic disc drusen
Parent terms: is a autosomal recessive disease; is a isolated microphthalmia; is a retinitis pigmentosa; is a optic disk drusen
